Movement Disorders
Homo sapiens, Harmonizome dataset CTD Gene-Disease Associations

Link: http://ctdbase.org/detail.go?type=disease&acc=MESH:D009069
Set type: disease
Association: gene-disease associations by manual literature curation
Measurement: association by literature curation

Genes (2395):
CNR1, SCN1A, TSEN54, XK, DRD2, DRD3, DRD1, FOSB, TSEN34, MICU1, NRG1, CRH, PDYN, HTT, FOLR1, ACHE, SLC12A2, UTS2, TSEN2, OPRM1, ARC, FOS, CAT, PRL, BDNF,
BAX, CASP3, MAPK1, MAPK3, BCL2, TNF, CYP3A4, IL6, TH, NOS2, EGR1, ABCB1, AKT1, IL1B, VEGFA, JUN, SOD1, MAPK8, GFAP, TAC1, RELA, PENK, SOD2, CYP2D6, IFNG,
KCNH2, TP53, HMOX1, CASP9, CREB1, GSK3B, HTR1A, SLC22A2, GRIN1, BCL2L1, PTGS2, NFKB1, JUNB, CTNNB1, NFKBIA, APP, IL10, HTR2C, DUSP1, HSPA5, LHB, CYP1A2, NGF, CYCS, GAD1,
EGFR, IGF1, CCL2, CCND1, DDIT3, CDKN1A, IL2, HTR2A, CXCL8, GSTP1, PARP1, AGT, GSR, GRIN2B, MAPK9, NFE2L2, CYP1A1, NPY, INS, FAS, POMC, TGFB1, SNCA, PRKCD, CEBPB,
NR3C1, SLC6A3, MMP2, GAPDH, CYP2E1, GRIA2, PRKCA, ICAM1, MMP9, CASP7, GPX1, NOS1, GRIN2A, GABRA1, LEP, NUPR1, FOSL2, SYP, FSHB, COL1A1, STAT3, CYP2C9, GNAI2, HMGCS1, CAMK2A,
GADD45A, CYP2C19, ABCC3, GAP43, FN1, PRKCE, GRIA1, PRKCB, SLC1A1, SREBF1, ALB, CASP8, MYC, SLC18A2, NTRK2, NQO1, ADORA2A, PPARG, CTSB, BAD, GPT, MPO, ERN1, MAPK14, MAOA,
HSP90AA1, ABCC2, ALDH1A1, GSTM1, FASN, NR4A1, ATF4, CDK5, COMT, S100B, TIMP1, CALR, ATP2A2, BNIP3, AIFM1, MBP, HOMER1, TAGLN, NR1I2, MAP2, XBP1, ABCG2, GCLC, AVP, HSPA1A,
TNFSF10, MAPT, NEFH, CXCL1, GDNF, PPP1R1B, VIM, FGF2, IL1A, LDLR, WIPI1, HRAS, IL4, RGS2, PPARGC1A, CHAT, ODC1, SLC2A1, CASP1, HSPA8, PCNA, SLC1A3, LPL, HSPB1, APOE,
CXCL2, BCL2L11, RAF1, ACTB, SLC6A4, GAD2, SLC1A2, NOS3, TFRC, EDN1, ABCC1, CTSD, XIAP, CDKN1B, HMGCR, TXNRD1, CDC42, GRM5, SERPINE1, SLC2A3, GSTA4, E2F1, SP1, STAT1, RELN,
ID2, NPPA, HSPD1, ASNS, PARK7, MTOR, CYP3A5, BID, SCARB1, CKB, UCP2, JUND, MMP3, GSTA2, ATF6, GCLM, TGFB2, HIF1A, EIF4EBP1, GLUL, ATF3, S100A8, VCAM1, TOP2A, TRIB3,
GJA1, NR4A2, GNAS, BIRC5, PHB1, DDC, FASLG, ATM, KLF9, ATP1A1, GAL, CCNA2, ADORA1, NCAM1, ITGAM, S100A9, SRC, ADIPOQ, FYN, MAP2K1, BAK1, CCNB1, HSP90B1, MMP1, GRM1,
CCN2, CDK4, ITPR1, GABRG2, DLG4, GRIK2, CASP6, CRYAB, F2, MAOB, EIF2S1, MMP13, G6PD, F3, ENO1, PTK2, CEBPA, UCHL1, ACTA2, ST13, JAK1, MAP3K5, RAC1, CASP12, AR,
CYP2B6, ALAD, PPARA, TF, GDPD3, UBC, CALCA, EGR2, PRDX2, EIF2A, TJP1, KCNJ6, CDK2, SQSTM1, VIP, FOSL1, NTS, MKI67, SLC2A4, SPP1, CCK, SREBF2, POR, H2AX, PON1,
CXCL10, NCF1, SGK1, PTK2B, TIMP3, PKM, ITGB1, DIO2, INHBE, APAF1, EEF1A1, DRD4, IGFBP3, VDAC1, CHEK1, ANXA5, ALAS1, CASP4, SCD, CPT1A, CAV1, PRDX1, MAP2K2, SERPINA3, DEPP1,
CD44, EPHX1, TIMP2, STAR, RGS4, GADD45G, NR0B2, HSF1, GSK3A, ASAH1, PPP1R15A, HPN, CP, KCNJ3, CD36, DBH, CYP11A1, NGFR, PLAT, CEBPD, ATF2, ALDOA, CCNE1, FGF1, OGG1,
ALDOC, PTGS1, CXCR4, PRDX6, MSMO1, STMN1, FLOT1, EPO, GPX2, EIF2AK3, GOT2, KDR, BBC3, MCL1, HSPE1, GOT1, BTG2, CYBA, TRH, NR1I3, CYBB, SERPINH1, EGR3, PRLR, FGFR1,
TNFRSF1A, PDK1, CDKN2C, CD14, SLC25A37, GABRA4, SLC6A2, ESR1, IL12B, GH1, DDIT4, PPP3CA, CCNA1, FNDC4, ATP5F1B, RET, CFLAR, ADCY5, GRINA, CRP, DNMT1, CYP2C8, CYP2A6, SNAP25, RPS6KB1,
ADRA1B, HPCAL1, PPP3R1, CCND3, PDK4, SLC11A2, HTR1B, EIF5, GSTA1, CARTPT, PDGFA, HTR7, TKT, IGFBP2, S100A4, CAMK2B, CYP1B1, PDE4B, GABRB2, ABCC4, CDK1, NME1, CCL5, HTRA2, REN,
SLC6A6, EGF, TNFSF11, MT1A, CES1, CCND2, MME, MT2A, ADRB2, ARG2, LSS, HRH1, CCNL1, NRP1, NAMPT, GABRB3, IGFBP1, HGF, CYP19A1, ABL1, GSTM3, LEPR, ANXA2, RHOA, GUCY1A1,
NR1D1, INSR, GSTM2, MDH1, TGFBR1, CLDN1, SLC4A7, ACACA, APOB, DUSP6, GCH1, GSTO1, PVALB, IGF1R, SLC7A11, LPIN1, TXN, PDIA3, FKBP5, CAMK4, MT3, ANGPTL4, IRS1, PRKCI, CDKN2A,
OPRD1, PTGES, CCNB2, UBE2D2, ACO2, TNFRSF10B, CFTR, TPI1, SERPINI1, IGFBP5, APOA1, SULT1A1, DHCR24, ATRX, SFPQ, AHR, PPP5C, HSPA1B, TLR4, CNTF, GFRA2, SST, PIK3R1, GRIK5, SOCS3,
LRRFIP1, SET, XDH, CLU, SMAD1, PRKN, CFL1, CYP24A1, HSPA9, HNF4A, PSEN1, ELK1, TGFBR2, BECN1, HMGB2, IKBKB, ARG1, MALAT1, SELENOP, FOXO1, TSC22D3, PLA2G4A, LDHA, PRKCZ, IL12A,
RAD50, HERPUD1, BIRC3, OCLN, CA2, PRKCG, TNFRSF11B, MMP7, SOX9, UROS, MGMT, OGA, CRIP1, UQCRC1, ITGA2, NFAT5, NOL3, RARA, MDM2, ADRB1, GRIA3, S1PR1, GSS, GRK6, GSTA3,
CDC25A, CHRM1, EEF2, GPX4, TGFA, GLUD1, INHA, PRDM2, ACACB, RTN4, FABP1, IRS2, INHBA, CDH1, HMGB1, OXT, BGLAP, CALM1, PER2, SLC30A1, ADIPOR2, YWHAE, PGD, RRM2, CCN1,
NCF2, CTSL, COL1A2, CYP7A1, HPCA, IGF2, TXNIP, SRXN1, PAK1, FAM107A, PRKAA1, CX3CL1, CIRBP, ALDH2, ACOX1, IL5, GDF15, NR3C2, HSPA4, EPOR, GABRD, GNAO1, AQP4, YWHAZ, DNAJC3,
SLC2A2, COL3A1, OXTR, MYH7, GPX3, ATP6V1B2, MAG, CCL3, SLC31A1, RYR2, FAAH, ME1, VLDLR, CREBBP, NREP, PER1, E2F8, PPL, UNG, CES2, SELE, GCK, TRAF2, CCL20, HBEGF,
ACP5, OPRK1, NEFL, ARRB2, NR2F1, PCK1, F10, LIMA1, SMAD2, SIRT1, FLRT3, PLLP, HSPB3, GABBR1, NINJ1, NEFM, LITAF, CST3, PROC, ABCA1, AKR7A3, KLF4, CREM, ERBB2, GSN,
CD40, ABCB11, ARRB1, PTPRO, PTGDS, TUBB3, CALB1, TFDP1, UGCG, WEE1, RAD51, CDC6, NCOA3, GABRB1, HTR3A, VGF, PFKFB3, IFRD1, CITED2, DNAJB9, GSTT1, PLCB1, CBX5, EPHX2, CCS,
UBE2C, MCM2, DHCR7, APEX1, ADAM17, NFKBIB, GPER1, GRIN2C, UCP1, PSMC5, UGT2B17, PINK1, EIF4G2, AKT2, EIF4E, STAT6, RASGRF1, CREB3, ADRA2A, MAP1LC3B, DSC2, AGO2, HSPB6, KRT17, PPP2CA,
ABCG1, KEAP1, GRM2, EIF2B4, NR2F2, NUCLEOLIN, DNAJB1, SYNE1, SRSF5, DKK1, EZR, MMP14, PPP1R12A, THBD, CKS2, RGS9, LRP1, DDAH1, ARHGDIA, RBL1, ANXA1, PKLR, KLF10, MCM3, RRAD,
SPTAN1, MGST1, CD86, BMP4, MCM4, PCDH7, FDFT1, FOXO3, MAP2K6, IL1R1, SYT1, IRF1, RB1, EYA2, SEPTIN8, ATP1B1, ETS2, DUT, BCHE, MYH6, VDR, CALM3, ISYNA1, PRKACB, CDC14B,
PRNP, SPARC, MGLL, EIF4A1, IRF9, SYT4, PRPF40A, MEF2C, PTX3, HELLS, ITGA5, NES, MCM7, RXRA, CDKN3, ANXA3, SSTR2, TNC, GABBR2, EIF2AK2, IVNS1ABP, RAB31, CSF2, PDGFRB, CASP2,
PLEKHG1, SPTBN1, GHR, TRAF5, DDR2, CLTB, HINT1, COX7B, GLS, CDH11, FUS, CALD1, RPS6KA1, STRIP2, ZBTB16, PDGFB, FOXM1, HSPH1, S100A6, AP1S1, HHIP, SDHB, ATP1A2, BACH1, PAK2,
PA2G4, TUBA4A, COL18A1, GATA4, FKBP4, TNFAIP3, HDAC1, CD80, TSHB, ENPP2, UGT1A1, SOX13, PRICKLE2, EFNB3, BCLAF1, CHRNA4, GLRX, FCGR2B, BHLHE40, AADAT, SYN2, CHGA, H1-10, MBD1, BST2,
SOX4, IL2RA, LAMP2, PSMC4, SMAD3, GPAM, MYL9, EFNA1, KCNA5, DCAF8, SLC15A2, TUBB, BARD1, STIP1, RELB, ARNT, FAM81A, UBE2D3, CDK5R1, NTRK3, IGF2R, POLA1, GATA2, TACR1, ASS1,
KCNA1, APLP1, ACIN1, PPP1R15B, ACE, FABP4, JAK2, CHUK, UBE2I, LMNA, NANOG, LAMP1, PPP1CB, CYC1, EFNB1, PLA2G2A, THRA, SLC40A1, ACADM, SLC22A1, BDKRB2, LPAR1, SMOX, BDKRB1, TOMM70,
CDH2, BIRC2, GAB1, SULT1C2, TRPV6, IL18, MAPKAPK2, CSNK2A1, PGK1, CDKN1C, SLC22A7, CD68, DNMT3B, IER3, IDI1, CAMKK2, CLIC1, PNOC, NDUFV2, ARF1, SLC6A8, MVP, MECP2, SLC25A4, STX1A,
AQP1, FLT1, SLC16A1, TUBA1B, RASGRP1, IFI44, SLC75A1, AFMID, AQP3, GRIA4, SLC32A1, LDHB, SERPINE2, AFP, ITGA3, SESN2, COL6A1, GSTK1, ABCB4, SOD3, SLC22A6, GRN, INSIG1, N4BP2L2, IFI35,
SNRPB, CHRNB2, PRKAR2B, CACNA2D1, CTRL, PTMS, PIGC, PLOD2, BCAT1, RASD1, MARCKS, GNRH1, SQLE, BAG3, CD38, ENO3, CSF1R, SC5D, COX4I1, CALM2, CDCA7, NPY1R, ETFB, IRAK2, APLP2,
MAPK4, RETREG1, ALPL, NDRG1, LOX, SLC7A5, MAT2A, VASP, G6PC1, MIF, UBB, HIGD1A, TREX1, BCL10, PPP2R1A, GINS1, IFIT3, SRSF10, GALNT10, CACNA1C, RBPMS, BMPR2, ACAT1, ALCAM, FADD,
TNFAIP6, TTR, GNAT1, LDLRAD4, TMEM63A, SYBU, VPS41, KYAT1, AKR1B1, GPAT3, COL2A1, VCL, EIF4G1, RAD23B, ILK, PDPK1, PLAUR, CHRM3, RGS16, POU5F1, CKM, COX5A, HSD11B1, RSPRY1, WSB1,
BLM, NFATC4, CHRNE, TIMM17A, KRAS, LCN2, MAFF, RACGAP1, SYT5, SPDL1, PRKACA, GABRA2, PDLIM7, ENPP1, PIGA, KL, LY6E, ATP5F1A, HEXA, NRN1, GNAI3, PSMB2, PTPN6, SPRY2, PRDX3,
CCR2, NOTCH4, PKN2, SENP6, CTSK, ACAT2, SELL, ADCY6, SERPINB1, YWHAB, CHKA, OLFML3, ABCA5, GNAQ, VAMP2, UCK2, G0S2, TNFAIP2, ATG5, TNFRSF1B, ADM, ID3, CYP17A1, ACAN, CTNNAL1,
MACF1, ATXN1, AACS, MBNL1, RAB4A, HDC, MGP, PDGFRA, CHRM2, ZCCHC24, DVL2, RAB8A, BICD2, ANO3, CRHR1, GRB10, CA3, SDC4, GAST, NOX4, NR1H3, PDLIM2, CAMK2D, NPR3, TTLL11,
EN1, ABCC6, SF3A2, FTH1, NPPB, ADCY8, GRIK3, SLC6A1, MTF2, AK5, PHF1, SLC19A1, FKBP1B, FAT1, SOS1, GUCY1B1, WDHD1, PTPN3, TANK, PRKAA2, GMFB, NDUFA7, IRAK1, ISG20, SRM,
TMEM97, GGT1, HPRT1, ID1, UHRF1, BNIP3L, ITGB5, PRIM1, WARS1, ADORA2B, XRCC1, UBA52, PLA2G12A, NTF3, SLC7A8, RXRG, CACNA1D, PLCD4, OAZ2, HLA-E, PURB, GRIK1, SYT9, HPX, BAG1,
MCMBP, RPS6KA3, NUCB2, RHOB, TSC22D1, HSD17B2, C1S, EEF1A2, PSMD4, L1CAM, F2R, IGFBP4, ACAA2, GJB2, HAL, PSMB9, CYP26B1, CPE, UBE2T, TK1, MAP1A, AP2M1, POLD3, SKP2, HSPA2,
EFHD1, GEM, HMGCS2, PSAP, ATP5F1D, TGM1, TRIB2, CD69, SERPINF1, HEPH, SFTPB, LMO7, BACE1, ARHGEF7, SRSF3, INSIG2, CHEK2, OAT, NCAN, TMEM108, DUSP10, TEK, NFIX, BRCA1, PPAT,
ACO1, BMP2, COL4A1, SOCS2, GATA3, SCAF11, PI4K2B, TIMM13, ALOX5, APOA2, SIGMAR1, TRPV1, FANCG, MAPK11, RAPGEF4, TRAF4, CBLB, NCOA2, DNMT3A, MXD1, MAP2K3, BMP6, TNNI3, AHNAK, PDSS1,
THRB, CMTM6, TK2, MYL6, RUVBL2, SLC3A2, TMF1, TAOK1, NDUFS2, DVL1, NAIP, RAD17, BUB1, MMP12, GRIN3A, ZNF148, RIPK2, MAPK10, AK3, AK4, EIF3A, AMPD3, ARRDC3, SFXN1, POLA2,
MYBL2, RPS2, LTF, PSMB5, CNR2, ATP7A, LYN, HK1, GPD2, LIFR, NFATC2, PRMT2, PFDN5, NAA15, GABRA6, TIFA, IDS, EDNRA, BRCA2, CYP51A1, DPP4, HERC5, NASP, ABHD4, STEAP4,
MEF2A, DUSP8, PPARD, MAP3K8, KLHL24, ATF5, PGAM1, MCM10, FST, CXCL9, MCM5, CREG2, EIF3B, ACADS, MAP3K7, CMBL, ESRP2, ABHD15, POU2F1, RGS8, PGR, TOB2, NR1D2, PPIA, TRIB1,
FABP7, BIK, SPC25, CRISPLD2, PBX1, SLC25A1, FHL2, REL, ECI1, SERPINB2, CYP7B1, KIF20A, TMTC2, PDE10A, RBM5, SSBP1, SATB1, WNT5A, EXO1, CSAD, PIK3R3, DBN1, ATP5MC1, ATG4B, RNF152,
SYT13, CYP27A1, CXCR2, CDC25B, SLC1A5, CDH12, DDX49, ATP5F1C, SLC17A6, RBM24, GRB14, FSTL1, NIBAN1, SCG2, BNIP2, SEMA3B, LSP1, SRGN, ENC1, SLC2A5, BOK, KCNN2, WFDC2, ENDOG, RAMP2,
DPYSL2, MRC1, MSN, PALLD, PLN, MTHFD2, RND3, NT5E, IRF7, CAPN1, GJC2, CTSF, ACTR1A, LARP4B, CDC20, ADCY9, USP9X, RAB5A, MYBBP1A, BPTF, CRYAA, NPTX2, STAT5A, RAD51AP1, ASPM,
LCAT, THBS1, LIF, DCXR, TP53INP1, F8, PIR, ALDH6A1, RBP4, DHRS3, KCNJ5, CLEC2D, NDUFS3, KNG1, PDK2, NPC2, HDAC2, ADAM1A, PRR18, ABCC12, ELMOD3, CUBN, AMY2A, CFD, SLC38A2,
PON2, MVD, MB, USP18, SLC27A1, CSRP3, TUBA1C, BAIAP2L1, SEC31A, CCNF, ANK1, KDM5B, CARD10, TGOLN2, PTPRN, ERRFI1, MSH6, MYO5B, GADD45B, TGM2, VWF, RRM1, NFKB2, NCOR1, ACTG1,
AK1, PAFAH1B1, ADCYAP1, PRMT1, IFITM1, ANGPT2, SYT7, PHF3, TMCC3, HOXB9, SPEN, LDB2, ARL4C, PRPS1, PCLAF, OSBPL1A, NCALD, RAI14, RAD18, HSPB8, HPGD, CXCL3, FDPS, ADRA1D, SOX17,
MDK, IL13, CTSC, FBXO32, PDIA4, MAP6D1, PCYOX1L, EXO5, KRT8, ZFP36, NEUROD1, PMVK, IFI6, HSP90AB1, MAP1B, ACKR3, NQO2, NCOR2, CFB, SMAD7, LMNB1, COX7A2L, GRM7, TRAFD1, STK24,
TYMS, CCKBR, MAP3K1, TNS1, DLD, COQ8A, RBBP4, LRP5, PLP1, INA, HEBP2, SPHK1, TOP1, FKBP1A, PCSK9, P2RX7, AOC1, BLOC1S6, VARS2, ERO1B, KLF1, ARHGAP45, PNMT, CENPQ, RCOR1,
AP1B1, SERTAD4, MRPL9, GPR88, SYT11, CCNE2, EDNRB, TAT, PDIA6, CD9, COX6A1, CBX3, GRK3, NTSR1, PFN1, TPR, ATP1A3, HTR6, COX6B1, GABARAPL1, IL27, ROCK1, SFRP2, CLK1, SNAI2,
SHH, KYNU, CYP8B1, ADRA1A, GSTM5, PLCG1, PC, CALB2, UBE2L3, SULF2, PRKAR1A, PSEN2, LBH, CCL4, FOXA2, PTPRF, RRBP1, SERPING1, HJURP, PHIP, GPNMB, PLPP3, SLC20A1, KCNA4, GALNS,
MSRB3, GRM8, NDUFB4, STEAP2, SLC25A45, SEPTIN7, SLCO4C1, MAPRE3, BHMT, IL33R, PLTP, PRSS23, ANGPT1, FMO5, TIMM10B, DDX21, MARCKSL1, TYRP1, SON, NSF, DHFR, AREG, IL17A, CKS1B, ALDH1B1,
POSTN, SLC39A8, GNAI1, ADD3, AVPR1A, TRMT44, MDP1, ULK2, HSF2, SAXO6, SNRNP25, PDZD2, ABTB3, SRP9, FMO4, MYLK, SAT1, PTH, RPL5, KLF6, DACT1, NOP56, UBE2N, CLGN, PPM1B,
PPP2R2A, BMAL1, IL33, MAP2K4, SLC39A14, INHBB, HTRA1, DAPK1, RBP1, SYNCRIP, ECH1, MFGE8, RND1, TACC3, GUSB, CD47, RNASEH2A, H4C3, APRT, PLCE1, OXCT1, RPS6KA2, ALS2, RHOQ, DCX,
P2RX5, APBB1, LHFPL2, FIS1, NDUFB3, NOD1, DDX3Y, DOK4, SELP, SLC22A3, COL11A1, NEDD4L, KIF1B, GMNN, TFPI, SLC1A4, SH3GL1, GET3, PFDN2, GIMAP5, GLUD2, MRPS6, FANCA, ADCY7, RECK,
DFFB, ATP5PD, OLFM1, NFE2L1, MEOX2, SPARCL1, TXN2, HSPA1L, HMOX2, PAX6, SSR2, LARGE1, CUX2, NELFE, ARPP21, ADH1B, PLD1, ENO2, MTFR1, DDX39B, FABP3, TMTC4, GART, RIOK3, PRKCH,
MYO5A, EIF5A, SCP2, FABP5, PIK3CA, PIM1, UGT1A6, ABAT, KCNMA1, IKBKG, BIN1, ASL, RHOU, SLC10A2, SP3, OPRL1, PSMC6, DTL, TGFBR3, SYK, TMC5, KIFC3, MIR22HG, RUFY3, IPO5,
EZH1, SP4, NRXN3, ARAP2, ZIC1, PRRC2C, PMAIP1, NPVF, PAQR5, ZBED3, ILKAP, TMEM125, DBP, CEACAM1, SLC22A5, CYP26A1, PLK1, COL6A2, GNA13, AGRN, CBL, MDM4, SERBP1, PPP2CB, STAT4,
CDCA3, ANPEP, IDH2, ATP2B1, CPEB3, INPP4B, RNF145, CPLX1, UBA7, SUV39H1, MAX, RERG, SLC48A1, SEMA4D, THRSP, PCSK6, CALU, YWHAH, LY96, DLG1, TPM2, PER3, NDUFS1, CDK7, MET,
DIABLO, CDO1, BLVRB, NPIPB3, DSC1, SLC8A3, NEUROD2, FAM111B, SOWAHA, MTHFSD, SS18L2, U2SURP, ADCK5, CYP26C1, RHNO1, FASTKD5, MTFP1, FADS2, MUC5AC, C1QB, SLC38A3, AUTS2, MANEA, HDLBP, ATOX1,
LDHC, PATJ, SLC39A7, EFNA3, KCNJ4, AGTPBP1, DCT, IFI30, OTC, H2BC21, EIF1, NEDD4, GM2A, ZEB1, RORA, TGIF1, CXCL12, BTG1, HES1, PDHA1, ALDH5A1, RFC5, DDB2, ANKRD37, PGM1,
FLNB, SLIT2, DNAJA2, TTC3, SLC17A7, TAP1, IGSF1, SLC27A2, BRAF, NPC1L1, GPRC5B, RFTN1, PNISR, CUL4A, FA2H, COL4A3, ACP1, SRPK1, DLST, ORM1, HBB, APOA4, TPH2, SIAH1, SNAPC5,
DCAF6, LRRC41, CRYBG2, LYPD6, CBLN1, MTMR9, ENY2, LAMB1, C4B, CHRNA5, ANKRD12, KCNJ8, TLR2, TAGLN2, AZIN1, H19, LBP, RBL2, NAT1, TMEM163, FOXN3, EOMES, DNPH1, SLC38A1, PLAU,
ARIH1, TYK2, CAPZB, TENM3, NMU, GABPA, LZTFL1, CNN2, NEAT1, DNAJC9, COX7A2, MLLT3, USP3, TYMP, KLF2, MAF, RYR1, ACSL1, CTNNA1, RAC2, ASPA, PDLIM1, KPNB1, VDAC2, STAT2,
B2M, MYCN, BMP7, HEXB, GBP2, SLC10A1, HMBS, SIRPA, ENTPD5, ABCA2, GPR107, SYNGR3, EFNA2, VTN, EIF4A2, SCAMP2, RABAC1, MFSD11, HSPB9, AP3S2, SGTB, FAM89A, IDH3B, EML2, UBTF,
MFN2, UQCRB, AHSA1, JDP2, PGAP2, SRI, DTX4, PBK, CD74, MCM6, ADORA3, NCAPG2, AURKA, AXIN2, CCT2, GFRA1, ATP6V1A, CRYZ, CTSS, PRKDC, TCF4, CHAC1, IFIT1, NOTCH1, PTPN21,
KNL1, SMTN, IRX3, RBM12, TRIO, CLDN11, EPHA4, NIPBL, TENT5C, GRB7, FOXC1, PYCARD, DGAT2, TPD52L1, TXNL1, SLC4A4, RFC4, BCL2L2, ACOX2, HTR2B, PEX11A, CYB5B, CHST8, HNRNPL, SNRNP200,
TUT4, CBR1, XPO5, TERF1, SLC22A15, ST8SIA3, PYROXD2, MAN2B2, AMDHD2, TMSB15A, EMC9, OSBPL7, PLCXD1, SMC5, FBP1, DES, ANXA4, IL1RN, FMO1, HTR1D, PPIF, DYNLL1, RACK1, JUP, HSD17B10,
UROD, PHEX, ASPH, TBX21, IFIT2, SMC2, OPA1, COL14A1, CBX7, MRPS18B, CDCA7L, CPM, KCNB1, EHD1, SCG5, FNTB, ARHGAP5, SEC62, CDV3, BCL11A, S100A10, TFAM, FKBP11, RGS5, CTSH,
PLSCR1, ANKRD1, PDE4DIP, CENPF, PECAM1, PCK2, BCAS1, RRAGA, ADPGK, PHAX, CHPF, EFHD2, CUEDC2, DHPS, PMS1, SLFN5, STAG2, MPZ, ACVRL1, MLEC, NME7, FUCA1, MPST, PEX1, GDF11,
ZMYM2, DPP3, MSI2, HK2, SELENBP1, STC2, CSNK1A1, TCF19, CAPG, NTRK1, IDH3A, TUBA1A, UGDH, MT1X, VEGFC, CAPN2, ENTPD1, MAP2K7, CAP2, PPP1R2, TRA2A, AMD1, WNK1, COLEC12, LIMCH1,
ARHGEF2, CENPM, TJP3, NDUFA3, H2BC5, USP1, ORM2, FOXP1, PSMA1, SHCBP1, ASF1B, PTHLH, HAMP, TMPO, ABCC5, CBS, TWF2, CIB1, LAPTM4B, LCP2, MAP4K5, TUBB1, GGCT, PRSS16, HPS1,
GNB1, FBLN1, SLC16A3, PIK3CD, IL7, SERPINC1, NR4A3, EP300, GAS6, GRID2, DUSP5, NUCKS1, APEH, LYZ, GTPBP2, KLF12, CDC42BPA, PCP4L1, DNAJC30, PEA15, SPINK2, BCL2A1, AKR1A1, SDF2L1, PAWR,
FBXO5, SRSF1, AKAP9, TNFRSF19, MYH10, PGF, CCL7, CHST6, EAF2, SLK, YBX3, SNCG, POLD4, ARHGAP29, RUNX1T1, GNB2, DDAH2, CSNK2B, CTPS1, GABRA3, PAX8, GPR137B, AKAP1, PAK3, S1PR3,
C6, WDR19, BCOR, PCMT1, TAGLN3, NOP53, SYNM, TRIP6, UQCRQ, GSTT2, ITGB1BP1, FYRD1, TRIM36, SEC61G, U2AF1, KIT, HEMK1, DOK2, RARB, PLSCR2, SEMA3E, PAM, PEBP1, DFFA, FABP2,
APCS, MAL, CDT1, TSC2, EFNB2, ADH4, PPARGC1B, EGR4, RANGAP1, SLC6A12, TMEM158, PGM3, DBT, CENPU, MYL1, ITGB3BP, S100A1, NUDT4, MPEG1, SRSF7, ARAF, CYP39A1, RAB30, PDE4A, P4HB,
IL6ST, AGTR1, RPS6, STIM1, HSPB2, TSHZ2, FERMT1, PLXNB1, HIF1AN, TRPC1, TRPC5, APBA3, TXNDC16, GTPBP1, ATP8B2, NRAP, RUNDC3B, SUZ12, CAPN7, SLC7A1, OGDH, LCK, HAS2, PMP22, TTLL10,
CARD8, ZFAND5, IQCK, RTCB, CPEB2, ABLIM1, FZD5, FOXP3, COX17, NUDT1, IFITM2, ESM1, ESR2, MYD88, MSH2, GSTZ1, COL5A1, SLC8A1, PTEN, DCN, HSD17B4, DNAJB4, ADRA2C, ILF3, PRKD1,
TSLP, ACBD3, TFDP2, GALE, MID1IP1, ACTR3, WWTR1, RPS10, TOPBP1, KCND2, SFTPA1, BEX4, HSPG2, SPG7, FOXG1, PRRC2A, PAH, MTPN, HIPK2, SEH1L, NHERF1, NAP1L1, TULP3, GNB4, CLN3,
MYRIP, CHDH, S100G, TRIP13, RAB3C, TRIM38, STX12, ITGB3, RUNX2, CXCL14, DNAJA1, BUB1B, JPT1, NFYB, COX6A2, APOM, KCNJ11, CSE1L, NUDT7, PKP2, FGL1, CLIP1, SAA2, PPM1A, ETFDH,
RPH3A, MACIR, VIPAS39, IQCB1, FAM169A, CDKN2B, AKR1C3, PNPLA4, LINGO2, NR5A2, THY1, SMAD4, CAP1, PML, OSGIN1, RYR3, HLA-DRA, HNRNPA2B1, PNPLA2, TTC23, EPG5, LIN7B, CDYL, TMEFF2, MRPS12,
TRPM6, PTBP2, SH3GL3, SUMF1, KDM5A, RBM4, TTL, RIPOR2, NANOS1, SLC6A18, PHKA2, L3MBTL3, NIN, MAP4, DAPK3, SYN1, SULF1, GULP1, DMAC2L, ATP5F1E, PDCD5, EI24, ATP2A1, DPYSL3, PSIP1,
CACNA1A, HES6, GLS2, CDH5, RSRP1, RCAN2, XRCC5, CDCA8, S100A11, CEBPG, ECHS1, CENPE, COL6A3, IDO1, ITGAL, NSD2, PFKP, ADAM9, UBE2L6, SLC13A2, HTR4, MMP10, NABP1, DPYSL4, PTGER3,
VAT1, PPP1CA, RPN2, EIF4B, GBP1, NFIB, TRHR, ACLY, STX1B, MXRA7, GNG4, GOLT1B, FUT4, GRM3, GALK2, EPHB3, SHB, RTN4IP1, TLK2, SAMM50, CYP2U1, DCUN1D4, CCDC88A, MBD3, TLCD4,
PES1, HEYL, ACBD7, CTU2, ITGA7, HFE, GLRB, LRP8, PRIM2, EMP2, HDAC3, CAVIN3, SKAP2, PLAAT3, KCNE1, CDKN2D, TCF7L2, RAD23A, RBBP8, RANBP1
